Organism: Homo sapiens
Source: Gene Ontology annotations
Aspect: cellular component
Evidence codes: IEA electronic annotation; IPI physical interaction; TAS traceable author statement

Genes annotated directly (7):
- LTBP1: part of, TAS PMID:27252363; IEA
- LTBP2: part of, TAS PMID:27252363; IEA
- LTBP3: part of, TAS PMID:27252363; IEA
- LTBP4: part of, TAS PMID:27252363; IEA
- TGFB1: part of, TAS PMID:27252363; IPI PMID:8679613; IEA
- TGFB2: part of, IPI PMID:18243111; TAS PMID:27252363; IEA
- TGFB3: part of, TAS PMID:27252363; IPI PMID:8819159; IEA

GO term: transforming growth factor beta complex
A protein complex acting as ligand of the transforming growth factor beta receptor complex, typically a homodimer of any of the TFGbeta isoforms. The precursor of TGFbeta proteins is cleaved into mature TGFbeta and the latency-associated peptide (LAP), which remains non-covalently linked to mature TGFbeta rendering it inactive. TGFbeta is activated by dimerization and dissociation of the LAP.
Identifier: GO:0099126
Synonyms: TGF-beta complex; TGF-beta dimer; TGFB complex; TGFB dimer; TGFbeta complex; TGFbeta dimer
Parent terms: is a extracellular protein-containing complex
